Phenotype: Type II diabetes mellitus
Species: Homo sapiens
Database: Human Phenotype Ontology gene annotations
Description: A type of diabetes mellitus initially characterized by insulin resistance and hyperinsulinemia and subsequently by glucose interolerance and hyperglycemia.
Identifier: HP:0005978
Synonyms: Diabetes mellitus Type II; Diabetes mellitus, noninsulin-dependent; NIDDM; NIDDM diabetes mellitus; Non-insulin dependent diabetes; Noninsulin dependent diabetes mellitus
Parent terms: is a Diabetes mellitus
Child terms with annotated genes: Insulin-dependent but ketosis-resistant diabetes (2)

Genes with this phenotype in their diseases (148):
- ABCC8 (ATP binding cassette subfamily C member 8): type 2 diabetes mellitus (OMIM:125853); diabetes mellitus, transient neonatal, 2 (OMIM:610374, 2/7)
- ADIPOQ (adiponectin, C1Q and collagen domain containing): Hypoadiponectinemia (OMIM:612556, 9/10)
- AIP (AHR interacting HSP90 co-chaperone): Pituitary gigantism (ORPHA:99725, very frequent); Acromegaly (ORPHA:963, frequent)
- AKT2 (AKT serine/threonine kinase 2): type 2 diabetes mellitus (OMIM:125853)
- ALMS1 (ALMS1 centrosome and basal body associated protein): Alström syndrome (ORPHA:64, frequent)
- AMACR (alpha-methylacyl-CoA racemase): Congenital bile acid synthesis defect type 4 (ORPHA:79095, occasional)
- AR (androgen receptor): Kennedy disease (ORPHA:481, occasional)
- ARL6 (ARF like GTPase 6): Bardet-Biedl syndrome (ORPHA:110, occasional)
- ATM (ATM serine/threonine kinase): Ataxia-telangiectasia (ORPHA:100, occasional)
- BAZ1B (bromodomain adjacent to zinc finger domain 1B): Williams syndrome (ORPHA:904, occasional)
- BBIP1 (BBSome interacting protein 1): Bardet-Biedl syndrome (ORPHA:110, occasional)
- BBS1 (Bardet-Biedl syndrome 1): Bardet-Biedl syndrome (ORPHA:110, occasional)
- BBS10 (Bardet-Biedl syndrome 10): Bardet-Biedl syndrome (ORPHA:110, occasional)
- BBS12 (Bardet-Biedl syndrome 12): Bardet-Biedl syndrome (ORPHA:110, occasional)
- BBS2 (Bardet-Biedl syndrome 2): Bardet-Biedl syndrome (ORPHA:110, occasional)
- BBS4 (Bardet-Biedl syndrome 4): Bardet-Biedl syndrome (ORPHA:110, occasional)
- BBS5 (Bardet-Biedl syndrome 5): Bardet-Biedl syndrome (ORPHA:110, occasional)
- BBS7 (Bardet-Biedl syndrome 7): Bardet-Biedl syndrome (ORPHA:110, occasional)
- BBS9 (Bardet-Biedl syndrome 9): Bardet-Biedl syndrome (ORPHA:110, occasional)
- BLM (BLM RecQ like helicase): Bloom syndrome (OMIM:210900, 1/1)
- BMP6 (bone morphogenetic protein 6): iron overload, susceptibility to (OMIM:620121, 1/8)
- BRAF (B-Raf proto-oncogene, serine/threonine kinase): Craniopharyngioma (ORPHA:54595, occasional)
- BSCL2 (BSCL2 lipid droplet biogenesis associated, seipin): congenital generalized lipodystrophy type 2 (OMIM:269700, 3/4)
- BUD23 (BUD23 rRNA methyltransferase and ribosome maturation factor): Williams syndrome (ORPHA:904, occasional)
- CARS1 (cysteinyl-tRNA synthetase 1): microcephaly, developmental delay, and brittle hair syndrome (OMIM:618891, 2/4)
- CAT (catalase): Acatalasemia (ORPHA:926, occasional)
- CELA2A (chymotrypsin like elastase 2A): abdominal obesity-metabolic syndrome 4 (OMIM:618620)
- CEP19 (centrosomal protein 19): Bardet-Biedl syndrome (ORPHA:110, occasional); obesity due to CEP19 deficiency (OMIM:615703, 3/11)
- CEP290 (centrosomal protein 290): Bardet-Biedl syndrome (ORPHA:110, occasional)
- CFAP418 (cilia and flagella associated protein 418): Bardet-Biedl syndrome (ORPHA:110, occasional)
- CLCNKB (chloride voltage-gated channel Kb): Gitelman syndrome (ORPHA:358, very rare)
- CLIP2 (CAP-Gly domain containing linker protein 2): Williams syndrome (ORPHA:904, occasional)
- CNBP (CCHC-type zinc finger nucleic acid binding protein): myotonic dystrophy type 2 (OMIM:602668, 1/1); Proximal myotonic myopathy (ORPHA:606, frequent)
- COX18 (cytochrome c oxidase assembly factor COX18): Charcot-Marie-tooth disease axonal type 2MM (OMIM:621488, 2/2)
- CPE (carboxypeptidase E): BDV syndrome (OMIM:619326, 1/1)
- CTNNB1 (catenin beta 1): Craniopharyngioma (ORPHA:54595, occasional)
- CYP19A1 (cytochrome P450 family 19 subfamily A member 1): Aromatase deficiency (ORPHA:91, frequent)
- DMXL2 (Dmx like 2): Polyendocrine-polyneuropathy syndrome (ORPHA:453533, frequent)
- DNAJC30 (DnaJ heat shock protein family (Hsp40) member C30): Williams syndrome (ORPHA:904, occasional)
- DNMT1 (DNA methyltransferase 1): autosomal dominant cerebellar ataxia, deafness and narcolepsy (OMIM:604121, 2/4)
- DYRK1B (dual specificity tyrosine phosphorylation regulated kinase 1B): abdominal obesity-metabolic syndrome 3 (OMIM:615812, 25/27)
- EIF4H (eukaryotic translation initiation factor 4H): Williams syndrome (ORPHA:904, occasional)
- ELN (elastin): Williams syndrome (ORPHA:904, occasional)
- ENPP1 (ectonucleotide pyrophosphatase/phosphodiesterase 1): type 2 diabetes mellitus (OMIM:125853)
- FBN1 (fibrillin 1): Stiff skin syndrome (ORPHA:2833, occasional)
- FKBP6 (FKBP prolyl isomerase family member 6 (inactive)): Williams syndrome (ORPHA:904, occasional)
- GCGR (glucagon receptor): GCGR-related hyperglucagonemia (OMIM:619290, 1/3)
- GCK (glucokinase): type 2 diabetes mellitus (OMIM:125853); Congenital glucokinase-related hyperinsulinism (ORPHA:79299, occasional)
- GLRX5 (glutaredoxin 5): sideroblastic anemia 3 (OMIM:616860)
- GPD2 (glycerol-3-phosphate dehydrogenase 2): type 2 diabetes mellitus (OMIM:125853)
- GPR101 (G protein-coupled receptor 101): Acromegaly (ORPHA:963, frequent)
- GTF2I (general transcription factor IIi): Williams syndrome (ORPHA:904, occasional)
- GTF2IRD1 (GTF2I repeat domain containing 1): Williams syndrome (ORPHA:904, occasional)
- GTF2IRD2 (GTF2I repeat domain containing 2): Williams syndrome (ORPHA:904, occasional)
- HERC2 (HECT and RLD domain containing E3 ubiquitin protein ligase 2): Prader-Willi syndrome (OMIM:176270, 12/82)
- HMGA1 (high mobility group AT-hook 1): type 2 diabetes mellitus (OMIM:125853)
- HNF1A (HNF1 homeobox A): maturity-onset diabetes of the young type 3 (OMIM:600496); type 2 diabetes mellitus (OMIM:125853)
- HNF1B (HNF1 homeobox B): type 2 diabetes mellitus (OMIM:125853)
- HNF4A (hepatocyte nuclear factor 4 alpha): type 2 diabetes mellitus (OMIM:125853)
- IFT172 (intraflagellar transport 172): Bardet-Biedl syndrome (ORPHA:110, occasional)
- IFT27 (intraflagellar transport 27): Bardet-Biedl syndrome (ORPHA:110, occasional)
- IFT74 (intraflagellar transport 74): Bardet-Biedl syndrome (ORPHA:110, occasional)
- IGF2BP2 (insulin like growth factor 2 mRNA binding protein 2): type 2 diabetes mellitus (OMIM:125853)
- IL6 (interleukin 6): type 2 diabetes mellitus (OMIM:125853)
- INSR (insulin receptor): Insulin-resistance syndrome type A (ORPHA:2297, very frequent)
- IRS1 (insulin receptor substrate 1): type 2 diabetes mellitus (OMIM:125853)
- IRS2 (insulin receptor substrate 2): type 2 diabetes mellitus (OMIM:125853)
- KCNJ11 (potassium inwardly rectifying channel subfamily J member 11): type 2 diabetes mellitus (OMIM:125853)
- KLF11 (KLF transcription factor 11): maturity-onset diabetes of the young type 7 (OMIM:610508)
- LIG4 (DNA ligase 4): LIG4 syndrome (ORPHA:99812, occasional); DNA ligase IV deficiency (OMIM:606593, 1/4)
- LIMK1 (LIM domain kinase 1): Williams syndrome (ORPHA:904, occasional)
- LIPC (lipase C, hepatic type): type 2 diabetes mellitus (OMIM:125853)
- LMF1 (lipase maturation factor 1): lipase deficiency, combined (OMIM:246650, 1/1)
- LMNA (lamin A/C): familial partial lipodystrophy, Dunnigan type (OMIM:151660, 89/122); Atypical Werner syndrome (ORPHA:79474, very frequent)
- LRP6 (LDL receptor related protein 6): coronary artery disease, autosomal dominant 2 (OMIM:610947, 11/15)
- LZTFL1 (leucine zipper transcription factor like 1): Bardet-Biedl syndrome (ORPHA:110, occasional)
- MAFA (MAF bZIP transcription factor A): Islet Cell Adenomatosis (OMIM:147630, 15/24)
- MAGEL2 (MAGE family member L2): Prader-Willi syndrome (OMIM:176270, 12/82); Schaaf-Yang syndrome (ORPHA:398069, occasional)
- MANF (mesencephalic astrocyte derived neurotrophic factor): diabetes, deafness, developmental delay, and short stature syndrome (OMIM:620651, 2/2)
- MAPK8IP1 (mitogen-activated protein kinase 8 interacting protein 1): type 2 diabetes mellitus (OMIM:125853)
- MC4R (melanocortin 4 receptor): Obesity due to melanocortin 4 receptor deficiency (ORPHA:71529, occasional)
- MEN1 (menin 1): Pituitary gigantism (ORPHA:99725, very frequent)
- METTL27 (methyltransferase like 27): Williams syndrome (ORPHA:904, occasional)
- MKKS (MKKS centrosomal shuttling protein): Bardet-Biedl syndrome (ORPHA:110, occasional)
- MKRN3 (makorin ring finger protein 3): Prader-Willi syndrome (OMIM:176270, 12/82)
- MKRN3-AS1 (MKRN3 antisense RNA 1): Prader-Willi syndrome (OMIM:176270, 12/82)
- MKS1 (MKS transition zone complex subunit 1): Bardet-Biedl syndrome (ORPHA:110, occasional)
- MOG (myelin oligodendrocyte glycoprotein): narcolepsy 7 (OMIM:614250, 2/6)
- MPV17 (mitochondrial inner membrane protein MPV17): mitochondrial DNA depletion syndrome 6 (hepatocerebral type) (OMIM:256810, 1/1)
- MT-CO1 (mitochondrially encoded cytochrome c oxidase I): MELAS (ORPHA:550, occasional)
- MT-CO2 (mitochondrially encoded cytochrome c oxidase II): MELAS (ORPHA:550, occasional)
- MT-CO3 (mitochondrially encoded cytochrome c oxidase III): MELAS (ORPHA:550, occasional)
- MT-ND1 (mitochondrially encoded NADH dehydrogenase 1): MELAS (ORPHA:550, occasional)
- MT-ND4 (mitochondrially encoded NADH dehydrogenase 4): MELAS (ORPHA:550, occasional)
- MT-ND5 (mitochondrially encoded NADH dehydrogenase 5): MELAS (ORPHA:550, occasional)
- MT-ND6 (mitochondrially encoded NADH dehydrogenase 6): MELAS (ORPHA:550, occasional)
- MT-TF (mitochondrially encoded tRNA phenylalanine): MELAS (ORPHA:550, occasional)
- MT-TH (mitochondrially encoded tRNA histidine): MELAS (ORPHA:550, occasional)
- MT-TL1 (mitochondrially encoded tRNA leucine 1 (UUA/G)): MELAS (ORPHA:550, occasional)
- MT-TQ (mitochondrially encoded tRNA glutamine): MELAS (ORPHA:550, occasional)
- MT-TS1 (mitochondrially encoded tRNA serine 1 (UCN)): MELAS (ORPHA:550, occasional)
- MT-TS2 (mitochondrially encoded tRNA serine 2 (AGU/C)): MELAS (ORPHA:550, occasional)
- MT-TW (mitochondrially encoded tRNA tryptophan): MELAS (ORPHA:550, occasional)
- MTNR1B (melatonin receptor 1B): type 2 diabetes mellitus (OMIM:125853)
- NCF1 (neutrophil cytosolic factor 1): Williams syndrome (ORPHA:904, occasional)
- NEUROD1 (neuronal differentiation 1): type 2 diabetes mellitus (OMIM:125853)
- NPAP1 (nuclear pore associated protein 1): Prader-Willi syndrome (OMIM:176270, 12/82)
- NPHP1 (nephrocystin 1): Bardet-Biedl syndrome (ORPHA:110, occasional)
- PAX4 (paired box 4): type 2 diabetes mellitus (OMIM:125853)
- PCNT (pericentrin): microcephalic osteodysplastic primordial dwarfism type II (OMIM:210720)
- PCYT1A (phosphate cytidylyltransferase 1A, choline): Congenital Generalized Lipodystrophy Type 5 (OMIM:620680, 1/2)
- PDX1 (pancreatic and duodenal homeobox 1): maturity-onset diabetes of the young type 4 (OMIM:606392); type 2 diabetes mellitus (OMIM:125853)
- PEX10 (peroxisomal biogenesis factor 10): Autosomal recessive ataxia due to PEX10 deficiency (ORPHA:247815, occasional)
- PLCD1 (phospholipase C delta 1): Leukonychia totalis (ORPHA:2387, occasional)
- PNPLA6 (patatin like domain 6, lysophospholipase): Laurence-Moon syndrome (ORPHA:2377, occasional)
- POLA1 (DNA polymerase alpha 1, catalytic subunit): X-linked intellectual disability, Van Esch type (ORPHA:163976, very frequent)
- POLR3A (RNA polymerase III subunit A): Wiedemann-Rautenstrauch syndrome (ORPHA:3455, very rare)
- PPARG (peroxisome proliferator activated receptor gamma): PPARG-related familial partial lipodystrophy (OMIM:604367, 3/3); type 2 diabetes mellitus (OMIM:125853)
- PPP1R3A (protein phosphatase 1 regulatory subunit 3A): type 2 diabetes mellitus (OMIM:125853)
- PPP2R5C (protein phosphatase 2 regulatory subunit B'gamma): Houge-Janssens syndrome 4 (OMIM:621185, 1/21)
- PTPN1 (protein tyrosine phosphatase non-receptor type 1): type 2 diabetes mellitus (OMIM:125853)
- PWAR1 (Prader Willi/Angelman region RNA 1): Prader-Willi syndrome (OMIM:176270, 12/82)
- PWRN1 (Prader-Willi region non-protein coding RNA 1): Prader-Willi syndrome (OMIM:176270, 12/82)
- RETN (resistin): type 2 diabetes mellitus (OMIM:125853)
- RFC2 (replication factor C subunit 2): Williams syndrome (ORPHA:904, occasional)
- SCAPER (S-phase cyclin A associated protein in the ER): Bardet-Biedl syndrome (ORPHA:110, occasional)
- SCLT1 (sodium channel and clathrin linker 1): Bardet-Biedl syndrome (ORPHA:110, occasional)
- SDCCAG8 (SHH signaling and ciliogenesis regulator SDCCAG8): Bardet-Biedl syndrome (ORPHA:110, occasional)
- SIM1 (SIM bHLH transcription factor 1): SIM1-related Prader-Willi-like syndrome (ORPHA:398079, occasional)
- SIN3A (SIN3 transcription regulator family member A): chromosome 15q24 deletion syndrome (OMIM:613406, 1/11)
- SLC12A3 (solute carrier family 12 member 3): Gitelman syndrome (ORPHA:358, very rare)
- SLC2A2 (solute carrier family 2 member 2): type 2 diabetes mellitus (OMIM:125853)
- SLC30A8 (solute carrier family 30 member 8): type 2 diabetes mellitus (OMIM:125853)
- SNHG14 (small nucleolar RNA host gene 14): Prader-Willi syndrome (OMIM:176270, 12/82)
- SNORD115-1 (small nucleolar RNA, C/D box 115-1): Prader-Willi syndrome (OMIM:176270, 12/82)
- SNORD116-1 (small nucleolar RNA, C/D box 116-1): Prader-Willi syndrome (OMIM:176270, 12/82)
- STUB1 (STIP1 homology and U-box containing protein 1): Autosomal recessive cerebellar ataxia due to STUB1 deficiency (ORPHA:412057, very rare)
- STX1A (syntaxin 1A): Williams syndrome (ORPHA:904, occasional)
- TBL2 (transducin beta like 2): Williams syndrome (ORPHA:904, occasional)
- TCF7L2 (transcription factor 7 like 2): type 2 diabetes mellitus (OMIM:125853)
- THRB (thyroid hormone receptor beta): thyroid hormone resistance, generalized, autosomal recessive (OMIM:274300, 1/1)
- TMEM270 (transmembrane protein 270): Williams syndrome (ORPHA:904, occasional)
- TRIM32 (tripartite motif containing 32): Bardet-Biedl syndrome (ORPHA:110, occasional)
- TTC8 (tetratricopeptide repeat domain 8): Bardet-Biedl syndrome (ORPHA:110, occasional)
- VPS37D (VPS37D subunit of ESCRT-I): Williams syndrome (ORPHA:904, occasional)
- WDPCP (WD repeat containing planar cell polarity effector): Bardet-Biedl syndrome (ORPHA:110, occasional)
- WFS1 (wolframin ER transmembrane glycoprotein): Wolfram-like syndrome (OMIM:614296, 2/5)
- WRN (WRN RecQ like helicase): Werner syndrome (ORPHA:902, frequent)

Further genes annotated to more specific terms (2):
CTRC SPINK1
